Disease: hydrolethalus syndrome 1
Species: Homo sapiens
Database: GenCC gene-disease validity submissions
Identifier: MONDO:0009365

Genes (1):
- HYLS1 (HYLS1 centriolar and ciliogenesis associated): strong (autosomal recessive, Genomics England PanelApp); strong (autosomal recessive, Labcorp Genetics (formerly Invitae)) PMID:15843405 PMID:18648327; definitive (autosomal recessive, G2P) PMID:15843405; strong (autosomal recessive, PanelApp Australia) PMID:15843405 PMID:18648327; 1 more
